# NFIC (nuclear factor I C)

Organism: Homo sapiens
Source: ChEA3 tissue library, osteoblast
Content: genes co-expressed with the factor in samples of this tissue

Co-expressed genes (300):
MLLT1, NUS1P1, SNX19P3, RP11-544O24.2, JSRP1, HNRNPA1P52, RP11-231C18.3, RP11-404P21.8, RP1-317E23.6, CTD-3074O7.11, CITED2, SETD1B, BCL9L, MGRN1, AC104843.3, ITGB1P1, PPP1R9B, ATXN2, SRCAP, PRR12, AC003006.7, NDUFC2-KCTD14, SELENON, ZC3H4, MTND4P12,
EVX1, EEF1A1P16, FTH1P3, HVCN1, CLIP3, RP4-576H24.4, RP11-334L9.1, FAM86HP, RP11-566K11.2, TCEA1P2, RPS4XP22, EEF1A1P11, HOXD9, RPS2P48, RPS26P34, SRSF4, RP11-436H11.1, AC006486.9, RP11-104D3.2, ATN1, BMS1P15, RP11-474G23.1, ZBTB7A, HCFC1, HNRNPA1P32,
RPS4XP11, BTBD2, RP11-324J13.1, UBAP2L, RPL18AP3, MIDN, EEF1A1P28, CTC-435M10.3, GOLGA6L11P, TRPV4, RP11-681N23.1, SNRPFP1, SRP9P1, PPP1R14BP3, FTH1P4, EEF1A1P5, IFITM2, RPL3P4, RERE, CTB-63M22.1, PRKACA, PABPC1, TAF6, RWDD4P2, RP11-439L8.2,
GSE1, BRD4, RP11-51F16.8, RP11-234A1.1, RP11-231C14.4, CKS1BP3, RP11-1012A1.4, BICRA, GAPDHP70, RHOT1P3, GPR153, R3HDM2, RP11-261C10.7, AGPAT3, RXRA, SUCLA2P1, RP1-179P9.3, LIX1L, SPTLC1P1, RP3-507I15.1, RP11-212D19.4, CREBBP, EHD2, RPS4XP20, TOB2,
RPS10-NUDT3, MTND2P9, CTD-2666L21.3, GS1-184P14.2, ASNSP4, HMGN2P23, RP11-481E4.1, AC243587.1, HMGN2P5, SNRPEP4, HMGN2P3, LDHAP7, RP11-85G20.2, CTD-2014B16.2, FAM86B1, TNRC18, GLYR1, RPL10AP5, IRS1, RP4-575N6.2, RP11-158C21.3, NFIX, FGD1, PCOLCE, WFS1,
SAFB2, ZBTB4, WDTC1, EEF1A1P22, RP11-402P6.12, MBD2, ATP5MGP2, TAPBP, ZC3H18, EFS, PITX1, CD248, KDM2A, BRPF3, RUSF1, RP11-713H12.1, RPL23AP58, RP3-437C15.1, NKX2-2, RP11-255B23.1, SAFB, SLCO3A1, CTF1, MTND5P11, GNRHR2P1,
RP11-665C16.9, CTC-512J14.7, BRD1, RPRD2, ZC3H7B, RPL17P22, POM121C, HNRNPUL2-BSCL2, RPSAP7, EEF1A1P12, NAALADL1, RP11-447L10.1, EIF4HP1, RPL23AP59, PTMAP5, RPL36AP39, FTH1P23, AC009336.19, AC098614.2, LDHAP4, EEF1A1P38, RPL13AP23, CALM3, CLIC3, RPL6P27,
RTL8C, FTH1P16, CARM1, CXCL12, RPL36AP15, RPS26P15, SERINC2, CTD-2244C20.1, SCAF4, RP11-761N21.2, MARK2, SKINT1L, NPIPA7, RP11-253E3.1, HNRNPA1P42, MTATP6P1, SVIL2P, VASN, AC079922.2, ZC3H3, AC009302.2, RP11-255I10.1, ATP13A1, IL7R, HK2P1,
PFN1P1, RP11-166B2.1, OSBPL5, NPIPB3, AC024592.12, PRKCSH, AC023274.6, ADCY4, AC069368.3, AC006011.4, RAB11B, RP11-78H18.2, RP11-274B21.2, LSM14B, SRRM1, RELN, POTEKP, POM121, TPT1P9, MTND4P35, CNN2P4, SLC16A2, RPS20P22, TYW1, PHF12,
EP400, FAM20C, WASH7P, PHF21A, CHERP, FOSL2, CDC20P1, RPS20P24, TUB, ZBTB45, CYB5R3, HOXD10, RIN3, CRTC1, TCEA3, PIP5K1C, SSBP3, RPL23P4, AC005229.5, MTCO3P18, DAMA-236L13.20, NPIPB11, SIX5, DCP1B, RP11-651P23.4,
RP11-193H5.2, MTND2P16, KIF7, EEF1A1P25, SCARA3, EEF1GP1, MTND4P21, RP11-77K12.1, AC022210.2, ZDHHC8, EEF1A1P14, HNRNPUL1, ZNF703, FAM86FP, AC104534.3, ANKRD53, JMJD8, SEC16A, CH17-12M21.1, TBKBP1, TSHZ1, S1PR2, TNFRSF1A, EEF1A1P29, HOXD4,
KRT18P10, AC108925.1, PNPLA2, SPDYE1, RPL36AP55, RPSAP46, SYVN1, CTD-2342I9.1, ARHGEF34P, ZFP36, ATF6B, S1PR3, PCTP, CHRM2, NUCB1, MMP24OS, CLDN11, IKZF4, MAVS, FDX1P1, MOB3A, RFX1, OSR1, SNCAIP, PPARD
